# Abnormality of lipid metabolism

Organism: Homo sapiens
Source: Enrichr library DisGeNET
Set type: genes associated with a disease
Resource: https://www.disgenet.org

Genes (13):
TNFSF15, LIPE, IRF5, POU2AF1, MT-TL1, XRCC4, SPIB, MT-TK, MT-TE, TNPO3, MMEL1, IL12RB1, IL12A
